Transcription factor: ZFHX2 (zinc finger homeobox 2)
Species: Homo sapiens
Database: ChEA3, GTEx co-expression library
Content: the 300 genes whose expression follows the factor's most closely across GTEx samples

Co-expressed genes (300):
DDX25, TSNAXIP1, KLHDC9, TLCD3B, STPG1, CCDC181, SRSF12, ABCA17P, PDXK, SSX2IP, BSN-DT, KLHDC3, GRK4, LRRC73, OSCP1, FBXO15, GPR137, ANKRD19P, CCDC180, NME5, LRRC27, LRTOMT, PRRC2A, SYCE1, FAM135B,
GRIK5, DRC5, SPATA7, SRPK2, MARCHF11, QRICH2, CCDC136, WDR97, PTDSS2, CCDC157, CFAP99, ODAD4, CCDC74B, STKLD1, LRRC56, RETREG2, FAM229B, TBPL1, GAS2L1P2, DRC2, SPATA33, TDRKH, LIN28B, TMEM191C, DPCD,
IQCE, RFX4, MORN2, LIAT1, TTC21A, PLCH1, PRR19, DNAI7, CIBAR1, DRC10, DZIP3, ERICH3, COPRS, BAP1, TSGA10, DHX30, SPACA9, AZIN2, NOS2P3, SAMD15, ZMYND12, DBIL5P, FAM181A, ZNF571-AS1, AMZ2,
EFCAB6, POMT1, DCC, PIERCE1, CFAP221, PCSK4, HEATR4, MEIG1, DNAJC18, TTLL13, CFAP184, GLIPR1L2, DYNLRB2, MROH8, HSPA4L, MFF, ODAD2, CFAP53, TTC23L, SMKR1, GALNTL5, TEKT3, PIAS2, CATSPERG, GARIN5A,
MARCHF10, RAB11FIP5, CABLES2, ODF2, PDZD9, SCNN1D, SCAND3, C16orf96, EIF4G3, CCDC87, LINC01664, TRIM36, EFCAB5, ANKRD30BL, SPATA17, BRD8, DNAL4, ZNF821, PPIL6, LINC02395, RFPL3S, CFAP36, ELP5, SUGP2, FIMP1,
TMEM232, PRC1-AS1, WDR93, SAXO5, PCYT2, SPA17, CFAP206, DNAAF8, MIR9-3HG, RIBC1, C2orf42, CCNA1, SPAG6, DRC7, TEX26, CCDC188, VWA3B, CRACD, DEUP1, LRRC9, SPMIP6, NRAV, IFT122, SEPTIN12, ROCK1P1,
PIH1D2, YBX2, TBC1D26, SHANK2-AS1, MROH7, TEKT2, ARMC3, FANK1, ANKRD42, ABHD1, FUZ, DNAJC5G, RIBC2, CLEC16A, SLC22A14, C1orf94, CCDC89, TULP2, SPATA31G1, CFAP107, HIPK4, PPM1E, MDH1B, IZUMO4, LRWD1,
SLC9C2, KHDRBS3, SRRM5, LINC02901, CATSPERD, TTC29, GARIN5B, SAXO4, ACRBP, RNF157-AS1, PROCA1, SOX30, SPATS1, ADAM29, MAEL, DRC1, PHF7, AGBL5, CFAP276, ABCC12, FAM186B, DDI1, LINC00642, HDGFL1, SYNGR4,
PRKACG, BOD1L2, PRSS54, WBP2NL, SPATA31F1, PAPOLB, KIF9, MEIOC, TDRD6, ARHGAP35, KASH5, ZMYND10, CALR3, TLE4, ROPN1, KLHL10, KRT18P55, ELOF1, PFN4, MROH2B, LYZL4, NUTM1, CCDC185, WDR87, GKAP1,
ACRV1, MNS1, CHCT1, FBXO24, FAM221B, TSGA10IP, DBF4B, RNF148, FNDC11, ERICH6, LCA5L, TBATA, SYCE3, GARIN1B, LEF1-AS1, SPACA1, TBC1D21, TCP11, CCER1, GGN, RBMXL2, ZC2HC1C, ANKRD45, PRSS55, SPPL2C,
RSPH6A, C16orf90, LINC01304, TPD52L3, DNALI1, NUP210L, MOV10L1, CFAP57, PDHA2, CCDC27, FAM230I, KDM4D, DUSP15, TEX38, ADAM30, ZNF473, OR2H1, RGSL1, DSCR9, CFAP97D1, CENPS, SPATA4, SLC9B1, ERICH2, IL13,
UBL4B, PHACTR2-AS1, CCDC158, LRRC36, AKAP3, RPL10L, CABYR, CFAP46, OAZ3, TSACC, MIR3976HG, GAPDHS, CT62, CPA5, PHKG2, ROPN1B, FER1L5, GGA1, CIMIP2A, SPATA46, KIF17, TTLL10, ODAD3, C1orf167, MYCBPAP
